Organism: Canis lupus familiaris
Source: Gene Ontology annotations
Aspect: biological process
Evidence codes: IEA electronic annotation

Genes annotated directly (1):
- ICAM3 (intercellular adhesion molecule 3): involved in, IEA

GO term: immature T cell proliferation
The expansion of an immature T cell population by cell division.
Identifier: GO:0033079
Parent terms: is a T cell proliferation
